Organism: Homo sapiens
Source: Rat Genome Database disease ontology annotations
Evidence codes: EXP inferred from experiment; IAGP association of genotype and phenotype; ISO sequence orthology

Genes annotated directly (3):
- GSR (glutathione-disulfide reductase): ISO PMID:15452363
- LDHA (lactate dehydrogenase A): EXP from CTD PMID:21332213
- PGAM2 (phosphoglycerate mutase 2): IAGP PMID:8447317

Further genes annotated to more specific terms (3):
DMD, LPIN1, MT-CO1

Disease: myoglobinuria
A myopathy that is characterized by an increased urinary excretion of myoglobin.
Identifier: DOID:0080108
Synonyms: myoglobinurias
Parent terms: is a myopathy; is a Rhabdomyolysis
Child terms with annotated genes: Exertional Myalgia, Muscle Stiffness and Myoglobinuria (1); Acute Recurrent Myoglobinuria, Autosomal Recessive (1); Recurrent Myoglobinuria (1)
